# MP_SMALL_VAGINA

Organism: Mus musculus
Source: MSigDB 2026.2.Mm, Mammalian Phenotype Ontology

decrease in the size of the female reproductive canal located between the uterus and the vulva

Members (7):
Nr2c2, Lhx9, Fshr, Kiss1r, Hoxa13, Esr1, Prokr2

Exact source: MP:0008983
